henoch-schoenlein purpura
Homo sapiens, Harmonizome dataset DISEASES Text-mining Gene-Disease Association Evidence Scores

Set type: disease
Association: gene-disease associations from automated text-mining of biomedical literature
Measurement: association by text-mining

Genes (48):
- CD79A (CD79a molecule)
- POLR3D (RNA polymerase III subunit D)
- MEFV (MEFV innate immunity regulator, pyrin)
- HSP90AA1 (heat shock protein 90 alpha family class A member 1)
- CD1E (CD1e molecule)
- PRTN3 (proteinase 3)
- C4A (complement C4A (Chido/Rodgers blood group))
- PNN (pinin, desmosome associated protein)
- C3 (complement C3)
- NLRP7 (NLR family pyrin domain containing 7)
- ATR (ATR checkpoint kinase)
- PIGN (phosphatidylinositol glycan anchor biosynthesis class N)
- DPAGT1 (dolichyl-phosphate N-acetylglucosaminephosphotransferase 1)
- MASP1 (MBL associated serine protease 1)
- CFAP74 (cilia and flagella associated protein 74)
- TINF2 (TERF1 interacting nuclear factor 2)
- GNS (glucosamine (N-acetyl)-6-sulfatase)
- ACRV1 (acrosomal vesicle protein 1)
- HLA-DRB4 (major histocompatibility complex, class II, DR beta 4)
- ESCO2 (establishment of sister chromatid cohesion N-acetyltransferase 2)
- KRT83 (keratin 83)
- LGALS9 (galectin 9)
- ICAM1 (intercellular adhesion molecule 1)
- LGALS3BP (galectin 3 binding protein)
- MPO (myeloperoxidase)
- CFHR1 (complement factor H related 1)
- ICAM2 (intercellular adhesion molecule 2)
- CR2 (complement C3d receptor 2)
- MVK (mevalonate kinase)
- CCL5 (C-C motif chemokine ligand 5)
- CYP21A2 (cytochrome P450 family 21 subfamily A member 2)
- TNF (tumor necrosis factor)
- CXCL16 (C-X-C motif chemokine ligand 16)
- ALB (albumin)
- FGFR4 (fibroblast growth factor receptor 4)
- ACE (angiotensin I converting enzyme)
- ICAM3 (intercellular adhesion molecule 3)
- MBL2 (mannose binding lectin 2)
- SAA2 (serum amyloid A2)
- CD4 (CD4 molecule)
- CX3CL1 (C-X3-C motif chemokine ligand 1)
- ILK (integrin linked kinase)
- PTGIR (prostaglandin I2 receptor)
- ITGB2 (integrin subunit beta 2)
- SCGB1A1 (secretoglobin family 1A member 1)
- IGFBP3 (insulin like growth factor binding protein 3)
- PRSS1 (serine protease 1)
- SELP (selectin P)
